LI-GHORBANI-WEISZ-HUBSHMAN SYNDROME
Rattus norvegicus, Rat Genome Database disease ontology annotations

A neurodevelopmental disorder characterized by global developmental delay, impaired intellectual development with language delay, and mild dysmorphic features.

Identifier: DOID:9000897
Synonyms: KAT8-RELATED DISORDER; LIGOWS
Parent terms: is a intellectual disability; is a Neurodevelopmental Disorders; is a Language Development Disorders
Evidence codes: ISO sequence orthology

Genes annotated directly (1):
- Kat8 (lysine acetyltransferase 8): ISO from OMIM; ISO from ClinVar PMID:25741868
